combined T cell and B cell immunodeficiency
Mus musculus, Alliance of Genome Resources disease annotations

A primary immunodeficiency disease characterized by impaired T cell-mediated immunity and impaired B cell mediated humoral immunity.

Identifier: DOID:628
Synonyms: CIDX; combined T and B cell immunodeficiency; congenital combined immunodeficiency; IMD6; immunodeficiency 6; XCID
Parent terms: is a X-linked monogenic disease; is a combined immunodeficiency
Child terms with annotated genes: DNA ligase IV deficiency (1); CD40 ligand deficiency (2); immunodeficiency with hyper IgM type 3 (1); immunodeficiency 98 (1); immunodeficiency 99 (1); immunodeficiency 120 (1); X-linked immunodeficiency with magnesium defect, Epstein-Barr virus infection, and neoplasia (1); immunodeficiency 16 (1); immunodeficiency 14 (1); immunodeficiency 37 (1); immunodeficiency 46 (1); immunodeficiency 36 (1); immunodeficiency 40 (1); immunodeficiency 23 (1); immunodeficiency 60 (1); immunodeficiency 15A (1); immunodeficiency 56 (1); immunodeficiency 58 (1); immunodeficiency 53 (1); immunodeficiency 70 (1); purine nucleoside phosphorylase deficiency (2); leukocyte adhesion deficiency (4)
Evidence codes: IEA electronic annotation; TAS traceable author statement

Associated genes (2):
- Il2rg (interleukin 2 receptor, gamma chain): implicated via orthology, IEA based on IL2RG (Hsa), Il2rg (Rno)
- Cd40lg (CD40 ligand): implicated via orthology, IEA based on CD40LG (Hsa)

Shown not to apply (1):
- Il2rg : not implicated, TAS (Il2rg<tm1Cgn>) PMID:7831294; TAS (Il2rg<tm1Sug>) PMID:8562967

Further genes annotated to more specific terms (26):
Ikbkg Relb Pnp Cd40 Pik3r1 Fermt3 Carmil2 Bach2 Magt1 Tnfrsf4 Lig4 Bcl10 Rasgrp2 Pgm3 Ivns1abp Ikbkb Pold1 Itgb2 Dock2 Pnp2 Il21r Itgb2l Tlr8 Tfrc Pik3cd
Ctnnbl1
